Organism: Homo sapiens
Source: ChEA3 tissue library, skin
Content: genes co-expressed with the factor in samples of this tissue

Co-expressed genes (300):
LRIG2, ZNF431, ZFP14, RPS6KA5, MBTD1, FAM221A, ARID1B, ATAD2B, TAF1, ATF7IP, KMT2E, PIAS2, HYCC2, ZC3H6, BAZ2B, ZBTB25, SPRY1, HOOK3, CARD8, KDM2B, DMAC2L, SCAI, RABGAP1L, HACE1, SLC16A10,
RP11-504P24.3, ZMAT1, L3MBTL4, ARHGEF26, ZNF519, ZNF506, GLB1L3, PCF11, AXIN2, PPM1L, SHPRH, MAP3K1, ZNF273, ZNF891, ATP6V0A2, RCOR3, BRWD3, CTDSPL2, TMEM106B, MAPKAPK5, UVSSA, N4BP2L1, CNTNAP3B, UBN2, ZNF224,
CEP43, LIFR, ABHD18, SSTR2, NCOA2, GAN, PCMTD1, EXOSC6, TCF4, RNF125, N4BP2L2, ZNF26, TOGARAM2, ARPIN, SRRM1, INTU, GABPB2, SIAH1, DLG2, PGAP1, NEBL, TMEM65, SLC15A1, FBXW7, FRK,
NCBP3, ABI2, ODF2L, PNISR, SFT2D2, SLC35E3, NFIB, ZNF548, RPAP2, ATP9B, ZNF711, CNOT2, ZDHHC15, PHF10, NOPCHAP1, SH3BP2, CNKSR3, QKI, RIC3, ZNF280D, PPM1B, ALG13, KPNA5, LINC02210, AFF1,
TNRC6B, GLCCI1, CHRNA7, WDPCP, REST, HIPK1, ADAMTSL3, TIAM1, KLF8, TULP4, SPATA6L, OTUD7A, SLC35A3, ABCC9, FAM153B, ZC3H8, EMCN, RAB2B, ID4, BCL11B, PANK1, TPH2, BCL11A, AGO3, SLC71A3P,
MCF2L2, ADAM32, ZNF677, UBE4B, YPEL2, ORC4, TET3, SENP7, CFAP69, ARGLU1, P2RY14, CA13, ARHGAP12, TCAF2, MYB, SCD5, ANKRD46, SASH1, BMP7, DDHD1, ATF7IP2, SMIM14, MKRN1, RORA, MARCHF1,
TRIM33, MIPOL1, EYS, CD1A, CYSLTR1, FAM228B, OPHN1, SLITRK2, NHLRC2, CCDC122, CLCN3, GPALPP1, TNFRSF19, SRD5A1, FGFR2, FGF13, HLA-DQA1, ZBTB43, ASB3, PREPL, PSMG4, MAF, ZBTB18, L2HGDH, PDCD4,
RABL2A, ATP10B, RORB, H3-3A, YTHDC2, KCNV1, ASTN2, SLC60A2, FSIP2, STARD9, PCDHA4, P2RY1, PLEKHA1, ZDHHC21, CLN5, ZNF101, RNPC3, CFAP54, YTHDC1, MAP4K5, PIK3C2B, AADACL2, RALYL, TPRG1, SOX6,
ARID4B, VANGL2, CD1E, TANC1, SULT1B1, MRTFB, SPTLC3, KLRD1, AC025335.1, SMARCA2, SRSF2, ZC3H11A, RMND5A, USP32P1, DAAM1, MGAT4C, DCAF16, CHST12, CLEC2A, CHPT1, TPTEP1, CCDC144A, ZC2HC1A, TFAP2C, SNIP1,
NPY1R, FOXN3, C4orf36, PREX2, FAM135A, RYR3, SLC25A16, CSRNP3, ZRANB2, SPAG16, CA5A, CENPC, HP1BP3, EFHC1, FAM184A, XRCC2, ZNF37A, CLK4, MBD5, NEDD4, KIAA1328, ZBTB8B, TMEM45A, MTHFD2L, ZKSCAN1,
RETREG1, NFIA, TMEM212, ZNF292, CACNB4, ZNF383, ZNF471, SKIDA1, PPP1R2, TNFRSF13C, CLPX, RIMS2, MANSC1, B3GAT1, ADH4, NHLRC3, CCDC30, ZNF37BP, CH507-9B2.9, USP6NL, E2F5, ZNF681, HTN1, ZNF154, PCMTD2,
MYLK4, GPR137C, HEY2, BRWD1, ZDHHC17, FAM76B, MYLK3, CDKL5, PPP4R3A, PCDHB16, LPP, TRPM7, KIF21A, GRIP1, UNC13C, RNF38, CCL28, EPS15, TRAPPC3L, FTO, ATP7A, INSYN2A, VPS36, LINC02898, VPS13B

Transcription factor: TFDP2 (transcription factor Dp-2)
